Organism: Saccharomyces cerevisiae S288C
Source: Alliance of Genome Resources disease annotations
Evidence codes: IEA electronic annotation

Associated genes (1):
- CSF1 (Csf1p): implicated via orthology, IEA based on BLTP1 (Hsa)

Disease: Alkuraya-Kucinskas syndrome
A syndrome characterized by arthrogryposis, cerebral parenchymal underdevelopment, clubfoot, and global developmental delay with severe cases being incompatible with life that has material basis in homozygous or compound heterozygous mutation in the KIAA1109 gene on chromosome 4q27.
Identifier: DOID:0111555
Synonyms: ALKKUCS
Parent terms: is a autosomal recessive disease; is a syndrome; is a Neurodevelopmental Disorders
